# Effector memory CD8+ T cell, Peripheral blood

Organism: Homo sapiens
Source: CellMarker 2.0
Tissue: Peripheral blood
Condition: normal

Marker genes (3):
- CD3: experiment (PMID 34594342)
- CD45RO: experiment (PMID 32231298, 34594342)
- CD8A (CD8 subunit alpha): reported as CD8; experiment (PMID 32231298, 34594342)

Cell Ontology: CL:0000913
Papers: Beta cell-specific CD8 T cells maintain stem cell memory-associated epigenetic programs during type 1 diabetes +. Nature immunology 2020 (PMID 32231298) | Differential DNA Damage Response of Peripheral Blood Lymphocyte Populations. Frontiers in immunology 2021 (PMID 34594342)
